Organism: Rattus norvegicus
Source: Gene Ontology annotations
Aspect: biological process
Evidence codes: IDA direct assay; IEA electronic annotation; ISO sequence orthology

Genes annotated directly (2):
- Hspa8 (heat shock protein family A (Hsp70) member 8): involved in, IDA PMID:11360998
- Naa10 (N(alpha)-acetyltransferase 10, NatA catalytic subunit): involved in, IEA; ISO

GO term: positive regulation of protein refolding
Any process that activates or increases the frequency, rate or extent of protein refolding.
Identifier: GO:1904592
Synonyms: up regulation of protein refolding; up-regulation of protein refolding; upregulation of protein refolding
Parent terms: is a regulation of protein refolding; is a positive regulation of protein folding
Regulates: positively regulates protein refolding
